Organism: Homo sapiens
Source: Harmonizome dataset DisGeNET Gene-Disease Associations
Set type: disease
Association: gene-disease associations curated from genetic association studies
Measurement: genetic association by data aggregation from genome-wide association and other genetic association studies

Genes (94):
- ABCD2 (ATP binding cassette subfamily D member 2)
- ABCD3 (ATP binding cassette subfamily D member 3)
- ACE (angiotensin I converting enzyme)
- ADORA1 (adenosine A1 receptor)
- ALB (albumin)
- APOE (apolipoprotein E)
- AQP4 (aquaporin 4)
- AVP (arginine vasopressin)
- BAD (BCL2 associated agonist of cell death)
- BBC3 (BCL2 binding component 3)
- BRCA1 (BRCA1 DNA repair associated)
- BSG (basigin (Ok blood group))
- C3 (complement C3)
- CADM1 (cell adhesion molecule 1)
- CADM2 (cell adhesion molecule 2)
- CALB1 (calbindin 1)
- CASP9 (caspase 9)
- CAT (catalase)
- CBX5 (chromobox 5)
- CCHCR1 (coiled-coil alpha-helical rod protein 1)
- CD74 (CD74 molecule)
- CDK5 (cyclin dependent kinase 5)
- CRP (C-reactive protein)
- CTSB (cathepsin B)
- CYCS (cytochrome c, somatic)
- CYP2C19 (cytochrome P450 family 2 subfamily C member 19)
- DENND11 (DENN domain containing 11)
- EDN1 (endothelin 1)
- F10 (coagulation factor X)
- F2 (coagulation factor II, thrombin)
- F5 (coagulation factor V)
- FABP2 (fatty acid binding protein 2)
- FCN1 (ficolin 1)
- FOXO3 (forkhead box O3)
- GABPA (GA binding protein transcription factor subunit alpha)
- GIP (gastric inhibitory polypeptide)
- GLA (galactosidase alpha)
- GPX3 (glutathione peroxidase 3)
- GRINA (glutamate ionotropic receptor NMDA type subunit associated protein 1)
- GSK3B (glycogen synthase kinase 3 beta)
- HDAC1 (histone deacetylase 1)
- HDAC2 (histone deacetylase 2)
- HMOX2 (heme oxygenase 2)
- HTRA2 (HtrA serine peptidase 2)
- IGF1 (insulin like growth factor 1)
- IL1RN (interleukin 1 receptor antagonist)
- ILK (integrin linked kinase)
- IMMP2L (inner mitochondrial membrane peptidase subunit 2)
- ITGA2B (integrin subunit alpha 2b)
- JAK2 (Janus kinase 2)
- JMJD6 (jumonji domain containing 6, arginine demethylase and lysine hydroxylase)
- KCNK10 (potassium two pore domain channel subfamily K member 10)
- MAP6 (microtubule associated protein 6)
- MC4R (melanocortin 4 receptor)
- MMP1 (matrix metallopeptidase 1)
- MMP12 (matrix metallopeptidase 12)
- MSC (musculin)
- MT2A (metallothionein 2A)
- MTHFR (methylenetetrahydrofolate reductase)
- NDRG2 (NDRG family member 2)
- NFE2L2 (NFE2 like bZIP transcription factor 2)
- NLRP3 (NLR family pyrin domain containing 3)
- NMNAT1 (nicotinamide nucleotide adenylyltransferase 1)
- NOTCH3 (notch receptor 3)
- NSF (N-ethylmaleimide sensitive factor, vesicle fusing ATPase)
- OLR1 (oxidized low density lipoprotein receptor 1)
- PBK (PDZ binding kinase)
- PCSK1 (proprotein convertase subtilisin/kexin type 1)
- PDCD11 (programmed cell death 11)
- PER2 (period circadian regulator 2)
- PIK3CA (phosphatidylinositol-4,5-bisphosphate 3-kinase catalytic subunit alpha)
- PIK3CB (phosphatidylinositol-4,5-bisphosphate 3-kinase catalytic subunit beta)
- PIK3CD (phosphatidylinositol-4,5-bisphosphate 3-kinase catalytic subunit delta)
- PIK3CG (phosphatidylinositol-4,5-bisphosphate 3-kinase catalytic subunit gamma)
- PLA2G7 (phospholipase A2 group VII)
- RET (ret proto-oncogene)
- RRAD (RRAD, Ras related glycolysis inhibitor and calcium channel regulator)
- SELENBP1 (selenium binding protein 1)
- SHBG (sex hormone binding globulin)
- SLC1A1 (solute carrier family 1 member 1)
- SOD1 (superoxide dismutase 1)
- SOD2 (superoxide dismutase 2)
- SPP1 (secreted phosphoprotein 1)
- STAT3 (signal transducer and activator of transcription 3)
- TCF7L2 (transcription factor 7 like 2)
- TLR4 (toll like receptor 4)
- TNF (tumor necrosis factor)
- TNFRSF1A (TNF receptor superfamily member 1A)
- TNFRSF1B (TNF receptor superfamily member 1B)
- TP53 (tumor protein p53)
- TSPAN33 (tetraspanin 33)
- TTR (transthyretin)
- TXN2 (thioredoxin 2)
- WASF1 (WASP family member 1)

Set: Transient Cerebral Ischemia
Link: https://www.disgenet.org/browser/0/1/0/C0917805
